Organism: Homo sapiens
Source: Enrichr library Rare Diseases AutoRIF Gene Lists
Set type: genes associated with a disease
Resource: https://amp.pharm.mssm.edu/geneshot/

Genes (13):
FST, PAX6, PTER, SOX3, MLN, CDR1, GUCY2D, PAX2, YARS1, TRIO, ITPR1, AFG3L2, FRMD7

Gene list: Nystagmus 2 congenital autosomal dominant
